# DETROIT 562

Organism: Homo sapiens
Source: Harmonizome dataset Klijn et al., Nat. Biotechnol., 2015 Cell Line Gene Expression Profiles
Set type: cell line
Association: gene-cell line associations by differential expression of gene across cell lines
Measurement: gene expression by RNA-seq

High expression (651):
NAT10, DCUN1D5, GEMIN4, CAPN1, SCYL1, TRIM16, MRM3, TIMM22, ZNRD2, EHBP1L1, POLA2, ZFPL1, MRPL49, SART1, CDCA5, HIPK3, GLOD4, REV1, SMYD4, BANF1, FJX1, ZNHIT2, PCNX3, CRK, TMEM123,
REXO1, YAP1, TRIM44, PRRG4, QSER1, SNORA40, CSNK1G2, BTBD2, NXN, GNB1L, TLCD3A, MAP3K2, FBXO3, EIF1AD, PDHX, DPF2, CAPRIN1, BIRC2, KAT5, YWHAE, THUMPD2, RELA, UGGT1, CD44, RCE1,
RAB1B, BID, CASP4, EHD4, CAV2, TK1, SNORA18, PXN-AS1, MIR3940, ATXN10, AJUBA, CFL1, TXNDC9, DNAH5, MYO1C, MTA2, APIP, DGKH, MAP3K11, AP4E1, ABHD17A, SSH3, CHORDC1, SEMA3F, LRFN4,
BRMS1, PRPF8, SF3B2, MUS81, VPS53, NDUFV1, LOC100288123, JAG2, BOK, MIR1304, RPS6KB2, RTL10, FAM86C2P, SCAMP4, RIN1, RBM4, RNA28S5, SNORA32, CAV1, RPS6KA4, CDC45, LOC728975, RNASEH2C, JDP2, ARAP1-AS2,
PEX13, MAML2, SRBD1, VPS51, IWS1, EHF, MITD1, PPP1R12B, LOC100506922, MRPL30, FAM86C1P, EIF2AK2, RASGRF1, RBM14-RBM4, RANBP1, PLEKHG4B, TMEM126B, PSME4, TCP11L1, RPPH1, RNF169, MIR1909, KHSRP, STRN, LOC100506235,
CD59, FEZ2, SAC3D1, VPS9D1-AS1, HIKESHI, SERPINF2, MYO1B, FRMD8, PRSS23, DBIL5P, SNORD5, USP31, IMP4, MIR4690, TMEM223, PGCKA1, KDM2A, ZDHHC24, TMEM45A, AQP3, PPP6R3, SMPD4, MED15, ABCC10, PPM1B,
KLF16, PPP1R21, MRPL11, ADAT3, ERAP2, DLG1-AS1, GALNT7, INPP5K, PAWR, SNORA59A, TAF1D, RAD9A, CCT4, SPAG1, CEBPZ, NOP9, PPP1CA, ZFP91-CNTF, JMJD7, CCDC85C, PTK2, DGCR2, DDIAS, NTMT1, CDC42EP2,
EED, LOC727896, RNU2-1, FUCA2, COMMD9, CDC42BPG, TMEM135, AP5B1, RNU2-2, TRMT2A, NGFR, MTMR2, VPS9D1, CEP126, ZDHHC5, TXNRD2, PLSCR3, CORO1B, TES, PALS1, TMEM256-PLSCR3, NIPBL, CCDC85B, PSPC1, CNOT12,
PRKCH, SEMA3A, IGHMBP2, INTS5, CLPP, MET, AFG2B, FAU, WDR81, SCO1, LDLR, PPP4R3B, LRIG3, PRCP, SNORA1, KMT5B, ARFGAP2, TBCCD1, LOC100131132, EMC6, DYNC2H1, CAT, PTPRB, CEP295, KIF1C,
AMOTL1, USP43, ATG5, PXN, MIR1306, DLK2, ALG1L1P, ZNF286A, CDK2AP2, TTC7A, PRDM11, SNORA25, NOA1, RMRP, MRPS18A, DUOX1, DGCR11, SNAP29, MIR4691, DENND3, SIPA1, ACER3, TRIP6, THADA, WDR74,
ZNF408, LNPEP, PLCXD2, EML3, CTTN, CHAC2, ZNF812P, GALNT1, THAP12, ATL2, P2RX5-TAX1BP3, BCL2L13, HSP90AB3P, NEMP2, SNORA8, PITPNA-AS1, ITGA2, SKP2, COA4, SOX15, ANKRD13D, TP53TG1, SORD, ZDHHC8, H3C2,
CLP1, DLG1, KLC2, GANAB, FADD, STIP1, ACTRT3, TBC1D2, FZD6, NDUFS8, REL, PPFIA1, NUP155, ARVCF, CNOT11, TARS1, IRS1, SPINDOC, FZD4, SYT12, RFC4, RTN4IP1, TMOD3, CRYBG1, LRRC57,
HASPIN, FLJ41757, RASAL2-AS1, MTFP1, FAT2, DAB2IP, ZFP91, SOX7, HSP90AA4P, RN7SK, SMARCA5-AS1, ANKRD17, SUSD5, H1-4, ARAP1, TAX1BP3, DDR1, MNAT1, RAPGEF3, PNPT1, ABTB2, PANX1, RNF149, SLC2A9, ERCC3,
NUDT22, GCLC, CROT, TOP6BL, CXCL16, AIMP2, CYTH3, CRIM1, H2AC12, SCARNA10, RPL7L1, PISD, CDC42EP3, LSM12, SLC15A2, PLXNA2, PRKCI, CATSPERH, PDP1, WDPCP, MYBBP1A, FIP1L1, INO80C, INPP4B, LRRC8A,
TGFB2, DNAJB11, TNFAIP2, RSF1, SIX4, CARD6, NYNRIN, INTS4, C11ORF48, STK3, HS6ST1, PAAF1, UFSP1, LRP5, ZBTB11-AS1, SENP3, RRP7A, MIR4707, TRIO, GALNT18, SEMA3C, LRP10, TOMM34, ACTN1, GLIS2,
H4C3, MCFD2, IFRD1, ADPGK-AS1, KLHL2, MLLT1, USP15, PTGES2, MUC4, EMSY, RASAL2, GTPBP8, KCNK7, PTAFR, LTBP3, ELAPOR2, LY6K, LOC731605, AQR, LOC100288181, RNF144B, MRPL40, TMEM185B, ANKRD49, CRYBG3,
COMT, GFOD1, SHPK, OTUB1, CRKL, MRPL21, TOP3B, AP3D1, CLPB, ADORA2B, CTSH, TMEM87A, PRIM1, LTO1, LIMK2, SLC25A11, OIP5, LOC100506325, YDJC, PICALM, FHOD3, LOC400099, SNORA84, CEP57, SLC22A20P,
MOCOS, KCNMB4, TP53, JMJD7-PLA2G4B, MIR3651, HNRNPA1L2, NOL6, CLASP1, TANGO2, BLCAP, GTF2F1, FGFR3, METTL16, DGCR8, CLDN1, MARCHF1, IL15RA, AIP, RPE, ZNF385A, NCBP3, PAPOLG, POLD3, RBMS2, PACS1,
STON2, NTN1, INKA1, DOLK, SRP68, NAA30, THEM6, CPSF4, PLEKHG3, NAPRT, FRMD6-AS1, MTMR1, S100A2, YIF1A, KRT80, TTC19, MIR4761, OSMR, ENKUR, SSRP1, AMMECR1, MIR22HG, LRTOMT, SCPEP1, MICAL2,
KNSTRN, RILP, NDST1, FOXN2, WDR70, MAP4K4, ZNF655, CLOCK, NUDCD1, CFB, TMEM102, TJP1, CHKA, SPTBN2, CENPU, CSTF3, CRIPT, BIRC3, LOC100133315, ALDH1A3, KLHL26, MROH6, LOC100507033, SNORA4, CCDC86,
PANK4, TSN, TMEM191A, TEDC1, RANGAP1, COL17A1, H3-5, FGD3, LAMA5, FRRS1, TUBGCP5, UBXN1, DENND2B, EGFR, FNDC3B, DPP3, FAM120AOS, BRIX1, ATL3, POP7, FBXO11, ZZEF1, SERPINH1, GPR75-ASB3, BIRC5,
IL20RB, KCTD11, RFX2, NPC2, SPOUT1, MSH2, ARL13B, WDFY1, MIR4709, SNORD6, DGCR6L, TINAGL1, INO80, LOC100129216, SMIM30, ANAPC15, MARK2, FHIP1A, PAK6, GXYLT2, H2AC17, NECTIN1, DTX4, CDH3, THBS1,
TSKU, LRPPRC, MED21, MIR3661, ISCA2, AMMECR1L, PITPNM1, NIFK, TOX4, PYCR3, IGFBP3, SGCE, WRAP53, UVRAG, MSH6, DHCR7, SDHA, ASB3, RFC5, PTPRK, UQCC3, GNAQ, C11orf24, C6orf132, RNF121,
NIBAN1, ZMYND15, DBF4, ARTN, ACAD9, BIK, SNORA63, SKIL, MCM7, PPFIBP1, SDHAP2, VTA1, PTPN4, RAB38, AURKB, SLC48A1, TTBK2, SAP130, SYVN1, GRK2, ZDHHC20, DNAJC2, ANKRD65, ANKRD11, CTDSPL2,
HPSE, YWHAEP1, ZC3H12A, NDUFAF7, TCF7L1, DDX47, VWA5A, PHF5A, ISY1-RAB43, UFSP2, FBXL18, ACP7, TMEM40, GANC, GALNT2, EML4, MYH11, POLR2D, ZNF827, KLHL13, LMBRD2, COMMD1, IL4R, INCENP, SNORD22,
TNK1, GDPD5, XRCC3, CEP72, MTIF2, GPD2, PKP2, TOM1L2, H4C5, ADM, PSMC1, NDE1, EIF5A, TUT1, LOC728730, OPA1, DEK, RELL1, UTP3, ETV7, PLAAT3, BMAL2, SNORA81, CYP51A1-AS1, RN7SL1,
CMYA5

Low expression (881):
NLRC4, ZNF776, ZNF573, TTC3P1, CDK19, TMX3, FAM86DP, NBAS, GTF2IRD1P1, OST4, BORCS7-ASMT, LRRC27, C2orf92, SLC25A20, PNPLA6, TAS2R5, ZNF565, ZNF585A, ZNF571-AS1, ZNF607, SCML2, GCSHP3, ZNF91, ZNF404, EIF1AX,
CELA2B, LOC100506990, FAM227A, EZH1, ZC3H12B, PTCH2, SLC35E2A, CCDC74A, C20orf96, QRICH2, INE2, DIAPH2, PIP4K2B, POLR2I, NODAL, DNAJB6, PKD1L3, NAIP, ZNF529, WDR83, LINC01140, FAM156A, AGBL5, ELMOD2, LOC100506469,
SCIMP, FTX, RAB10, DZANK1, ZNF260, BORCS7, ZNF701, SMG9, VN1R1, UBL5, ZNF268, PTOV1-AS1, C19orf12, MED12, SATL1, USP27X-DT, ZNF93, ZDHHC14, TTC3, ASIP, NAGK, CCER2, LOC100130950, ZNF571, SLC13A4,
ZNF221, ZFP30, FAM184B, WDTC1, CRIPAK, MLANA, ZNF638, TRIM24, DNAI4, WDR83OS, NPIPA5, AHCYL2, C22orf46P, C12orf57, SMARCE1, TEX261, TSNAXIP1, MAP3K10, ZNF726, RGS9BP, TMEM147, ASTN2, RABAC1, TBXAS1, ZNF566,
SEMA4G, ACRBP, KASH5, ZSWIM8-AS1, TIMCC, RPS27L, SPAST, MAP3K15, ZNF738, ZMYND12, KCND1, ZNF28, NDUFS5, ZNF680, RPS11, APOOL, PUM2, RBM23, ASIC3, ZNF137P, ZNF615, ZNF100, TNPO3, BBS2, LRGUK,
CCDC7, ZNF426, DPH3P1, LMBRD1, PGM3, RABGEF1, ZNF808, LOH12CR2, DNAAF4, PDZD7, VRK3, TMEM254, MMP24, FLJ45513, ACAA2, CCDC142, PPP1R8, ZNF713, EIF4EBP3, ZNF83, ZNF493, ZNF564, HECTD3, CZIB, GMFG,
ZNF506, CFAP61, RAB5B, NONO, PBX3, COX6B1, ADAM1A, PKD1L1, ZNF675, DCAF10, TFCP2, EBLN3P, ZFP14, AKR7L, L3MBTL1, HCST, ZNF383, URI1, MTFR1L, ZNF253, SYN1, PTP4A2, STMP1, SUPT7L, GAMT,
UFC1, LAMTOR5, GMCL1, RHEB, RNF144A, PSMD8, TLN1, PPP1CB, LINC00926, SEC24C, C16orf46, SUPT5H, SPRN, FMNL3, HS2ST1, TMEM50A, TMEM209, EIF2B4, SEC22B, B3GAT2, SCNN1D, LCA5L, FBXL19-AS1, CRLS1, HDAC4,
BST1, LINC00526, FAM50A, LINC01134, FAM76A, NPAS1, SLC17A5, RNF38, DNAJC27, FOXJ3, TCFL5, ZSWIM8, RPS16, ZSCAN5B, ZMYM3, BSDC1, ZNF594, ZNF876P, COLQ, RNMT, KDM4A-AS1, QPCTL, ZNF567, ZNF830, STXBP3,
CYTH2, RPL28, ZNF497, GSK3A, LRRC34, SOX12, LAS1L, MEAF6, SYNRG, PCMTD2, CATSPERG, ATP5ME, NDUFB2, TBCB, HTR2B, SNORD14B, TRAPPC2, ATP5PF, POLR2J4, WDR45, ZNF613, PREB, RAB41, ERI3, RUNDC1,
GEMIN8, TMED5, SPAG8, TACR2, DRP2, GCC2, PPP3R1, DPY19L3, ATP5MK, BMP8A, TSPYL2, COA3, LINC00663, GNAZ, JAGN1, LOC100507564, LOC100507557, CARD8, ZFHX2, PPIH, TMEM86B, COX20, GNRHR2, UBN2, SNRPD2,
MAPRE3, KRTCAP2, SEMA6C, ZNF814, PSENEN, MACO1, DDX1, ZFP69B, RNF220, WDR13, RPS4X, ZNF627, SMAP2, CCDC154, GHDC, MIR630, SLIT1, MINAR1, HSDL1, CLN3, JOSD2, ZNF852, FBXO10, EFR3B, IPO5P1,
TBC1D20, RPP30, DMPK, ATP7A, ZNF461, GFPT1, FUZ, COX7B, SNHG6, CCDC107, ZNF708, AQP1, ZNF132, LOC100506730, PET100, NOSIP, CCDC121, ZNF117, CYP20A1, TMEM81, TTN, H2AZ2, BTBD9, DIRAS1, LINC00662,
ZNF155, LOC286437, OPN1SW, ODAD4, FKBP7, CDK5, IQUB, PAFAH1B3, KATNAL2, RNF146, AKR7A2, LINC01431, ZNF329, AKAP17A, TFPT, CASC3, FLJ32255, STXBP1, LOC729162, ODAD1, AGO4, STX12, UBE2D4, SLC25A34, ZMYM6,
WDR48, GBA2, SOCS7, ARMC2, TGFBR1, CAPN7, TCEANC, SMARCAD1, SYNC, HSD11B1L, MXI1, SSR4P1, ACTR2, FAM86FP, AVIL, SWT1, ANGEL2, GGNBP2, ZNF33A, NDUFA3, LRFN3, MGC27345, IGIP, SYP, CDK5R1,
TRAPPC3, SOD1, HADHA, ZNF37BP, LZTFL1, ISOC2, PDCD5, GRIK5, TMEM50B, TUBB1, ALMS1, BTF3L4, NCOA1, RBBP4, MAST1, ZNF862, BBIP1, KDELR1, RETREG3, TCEANC2, PSMD4, LYSMD1, PPIP5K2, LINC01963, ADM5,
SNORA66, XYLB, PPM1D, RAB11FIP3, PSMC4, USP27X, SCMH1, SLC8A2, LINC01144, SLC5A6, PHYH, RHCE, GNG7, TSSK3, TTN-AS1, TAF1, HADHB, LIN37, C2orf42, PHF10, VPS16, ZNF112, ERV3-1, FAM229A, KDM4A,
ZNF398, RPA2, NUS1, IFT27, NENF, MSN, TMEM240, LOC100289097, GGA1, STPG3, DIPK1B, SLFNL1-AS1, TCTA, ZNF180, LRRC37A6P, GPRIN1, FOSB, MCTS2, SLC35B4, ZNF337, SEC61A2, FAM78A, USP54, ANKRD24, PRR19,
PIANP, LACTB, EEIG2, DISP1, GARRE1, KCNIP2, ALDH1B1, WASH2P, FIG4, IER2, SND1, SERAC1, ANKRD16, MED25, PRDX4, CNIH3, MSL3B, AKT2, ZNF432, TXLNG, LRRC37A3, VESTAR, CDK13, CDNF, JAM3,
LOC389906, THAP8, ZNF343, APOO, HNRNPU, GNG5, ZNF85, CSPP1, ZNF226, MUSTN1, STK40, CCDC92, MESP1, DNALI1, ADO, TRIM54, RPS19, POLR2F, ACACB, TMEM214, RPS19BP1, NAPG, CDC34, PDZD11, SNHG5,
ZNF844, RPGR, DPY19L1P1, PFDN5, GJA9-MYCBP, LOC100131655, RRAGC, CMPK1, MED29, MICU1, TBC1D3, LOC100506634, PCBP1-AS1, LOC100506276, MKRN1, LINC01003, LINC00339, IGBP1, ZNF784, POLR3F, MTF1, ZNF584, CROCC, MYPOP, ZNF254,
PHF14, NLRC3, VSIG10L, IQCN, MEIS3, PRPF40B, ZNF25, MRPL33, FOXO4, SPTBN4, BOLA3-DT, ID2-AS1, CA5B, CREM, CUTA, LIG3, DERL3, CFAP157, ABHD1, APPBP2, RSAD1, EIF4EBP2, LOC728743, ZNF446, MIR635,
PGAM2, MACROD2, SEC11C, MEGF11, ADAMTS13, UBQLN4, DPY30, SPATA1, DRG2, AXDND1, MAGED2, SURF1, KIZ, ZSCAN22, CDC7, SAP30L, SNRPB2, DIXDC1, HGD, SLC1A4, UBA1, CNOT6L, DRAM2, ANKDD1A, RHOU,
PROZ, MDH1B, FKBP1A, ZBTB21, DLGAP3, TMEM140, FAM167B, MYCBP, RP9, BSCL2, STAC2, TIA1, TTC31, EMILIN2, ZNF674-AS1, NPIPA3, BCKDHB, VTN, JADE3, TOP2B, AP2S1, RNF122, ATAT1, UQCR11, OTUD3,
MAP4K1, SRRM5, ATRAID, RPGRIP1L, ZNF527, CENPBD2P, CSNK2A1, C5orf24, NDUFB11, CCSER2, HS1BP3, ZNF490, SNRPG, ACTR3C, PSD, ZNF514, BCKDHA, MIR4667, EAF1, YWHAQ, AARSD1, YTHDF2, ZNF10, WAS, ATP6V0B,
ZNHIT3, HINT2, MIR4750, TIGD4, FAM53A, CELF3, TMTC4, KCTD7, LOC646471, TPRN, WDR19, BRK1, LOC400927, KMT2C, LOC100507071, ZNF625-ZNF20, CHD5, SNORD59B, S100PBP, ZBTB45, SLC35E2B, ZNF605, CBX7, ARMH3, KLHL15,
LOC100379224, ZNF14, ZNF749, SIX5, BBOF1, KIAA0232, TSNARE1, PCBP1, ANKRD54, MAGED1, FAM228B, GRIPAP1, AANAT, TMEM91, TBC1D17, EIF3K, FABP3, GUSB, E2F3, ZNF791, CPSF3, MBD5, MARCKSL1, ETFBKMT, CAMK2G,
NAP1L1, MPHOSPH10, EIF1, M1AP, MMP19, LSM14A, SSC5D, KLF11, RNF24, CSGALNACT2, CDS2, RDH14, SH3BP5, CPT1B, GDF9, SHPRH, LOC100507291, PPP2R1A, ATP6V0A1, KHDRBS1, PHC2, SEC31A, ZNF224, IQSEC1, ATP5PO,
RPS5, RBM3, ABHD12, PGBD2, BPNT2, PTPRN, E2F6, TM9SF3, RNASEH2A, LINC00310, STRIP1, ITGB1BP1, C20orf204, COX7A2, PHACTR4, PKLR, VCF2, EMILIN1, GSTK1, NUB1, CRBN, SRSF11, ELAVL1, CD160, IGDCC4,
KAT6B, RAB37, MSTO2P, SMC1B, SLC25A38, HP1BP3, KDM5C, GPD1, OGA, PPM1N, UBE2M, ZNF107, MVB12B, TMEM53, LOC440434, STX10, AKR1A1, CLDND2, ACLY, CCDC62, EID2B, GLB1L2, KLHL41, CNTD1, GNE,
NID2, RNF157, SMIM26, TOMM7, CPPED1, YIPF6, PRPF38A, EIF3I, CLUL1, CCDC181, ATP6V1F, UXT, INSRR, C1orf216, NUCB2, MSL3, ANKRD13C, HGSNAT, CCT7, C8G, NPIPA2, TMEM120A, ZNF230, CCSAP, ABHD14A,
HDAC6, COPS5, INO80B-WBP1, BABAM2, PTPRG-AS1, DNAH10, RNF187, AUP1, RIMKLA, MED23, PTOV1, FTSJ1, MCOLN1, MAPK8IP2, ZNF850, CEP68, NRSN2-AS1, AATF, SERPINE3, BACE1-AS, PDE6G, DPH3, RNF32, FOXP3, ULK4,
WSB1, CLCC1, TIGD1, PTRHD1, ZNF700, PCMTD1, C6orf120, ZNF780B, ZNG1F, GARIN1A, ZNF136, DENND5B, MYO1F, BTBD19, RPS12, PIN4, SLC4A2, GFOD2, SYAP1, TNKS2, RPL38, NDUFA7, ATRX, OTUD5, TMX4,
EVI5, USP22, ZBTB32, PARG, IDI2, KDM3A, MAFG-AS1, TADA3, ZNF428, PEX6, ZSCAN5A, HPCAL1, RSBN1, MEIOB, NT5C1B-RDH14, HHIPL2, RCN3, KCNIP4, IPO13, LONRF1, ZNF649, CCNE1, ZMYM4, INTS7, WNK1,
CTSK, MAPT, TMEM198B, GPN1, RAB2A, UQCRH, MAGI2, FUNDC1, NPR2, GCFC2, NSF, MIR3911, PHPT1, RTBDN, TMEM68, DDAH2, GNAT2, NDUFA5, BECN1, DAPK2, LOC100289495, PXMP4, ZNF880, DENND1A, FAAP24,
VAT1, SUMF2, SDHAF1, ZNF512, ZNF20, FBXO42
